# tRNA cytidine N4-acetyltransferase activity

Organism: Sus scrofa
Source: Gene Ontology annotations
Aspect: molecular function
Evidence codes: IBA biological aspect of ancestor; IEA electronic annotation

Catalysis of the reaction: a cytidine in tRNA + acetyl-CoA + ATP + H2O = ADP + an N4-acetylcytidine in tRNA + CoA + H+ + phosphate.

Genes annotated directly (1):
- NAT10 (N-acetyltransferase 10): enables, IBA; IEA

Identifier: GO:0051392
Synonyms: tRNA N4-acetyltransferase activity
Parent terms: is a N-acetyltransferase activity; is a catalytic activity, acting on a tRNA
